short stature, facial dysmorphism, and skeletal anomalies with or without cardiac anomalies 2
Homo sapiens, GenCC gene-disease validity submissions

Identifier: MONDO:0030953

Genes (1):
- SCUBE3 (signal peptide, CUB domain and EGF like domain containing 3): moderate (autosomal recessive, Ambry Genetics); strong (autosomal recessive, Labcorp Genetics (formerly Invitae)) PMID:27815347 PMID:30367527; strong (autosomal recessive, PanelApp Australia) PMID:33308444; strong (autosomal recessive, G2P) PMID:33308444
